tetraspanin-enriched microdomain
Xenopus tropicalis, Gene Ontology annotations

A pre-organized unit composed either of adhesion molecules (mainly integrins and members of the Ig superfamily), signaling receptors and/or enzyme-enriched plasma membrane domains that compartmentalizes cellular processes. Tetraspanin-enriched microdomains might be specially suited for the regulation of avidity of adhesion receptors and the compartmentalization of enzymatic activities.

Identifier: GO:0097197
Synonyms: membrane tetraspanin-enriched microdomain; TEM
Parent terms: is a cellular anatomical structure; part of plasma membrane
Aspect: cellular component
Evidence codes: IEA electronic annotation

Genes annotated directly (1):
- scimp (SLP adaptor and CSK interacting membrane protein): located in, IEA
